cytochrome bo3 ubiquinol oxidase activity
Pseudomonas aeruginosa PAO1, Gene Ontology annotations

Catalysis of the reaction: 2 ubiquinol + O2 + 4 H+ = 2 ubiquinone + 2 H2O + 4 H+ [periplasmic space].

Identifier: GO:0009486
Synonyms: cytochrome bo oxidase; cytochrome bo(3) oxidase
Parent terms: is a electron transfer activity; is a oxidoreduction-driven active transmembrane transporter activity; is a oxidoreductase activity, acting on a heme group of donors
Aspect: molecular function
Evidence codes: IBA biological aspect of ancestor; IEA electronic annotation; ISS sequence or structural similarity

Genes annotated directly (4):
- cyoA (cytochrome o ubiquinol oxidase subunit II): enables, IEA
- cyoB (cytochrome o ubiquinol oxidase subunit I): enables, IEA; ISS; IBA
- cyoC (cytochrome o ubiquinol oxidase subunit III): enables, IEA; IBA
- cyoD (cytochrome o ubiquinol oxidase subunit IV): enables, IEA; IBA
